Organism: Macaca mulatta
Source: Gene Ontology annotations
Aspect: cellular component
Evidence codes: IBA biological aspect of ancestor; IEA electronic annotation

Genes annotated directly (5):
- A0A5F8A0I8: part of, IBA; IEA
- LOC717595 (metaxin-1): part of, IBA; IEA
- MTX2 (metaxin 2): part of, IEA; IBA
- MTX3 (metaxin 3): part of, IEA; IBA
- SAMM50 (SAMM50 sorting and assembly machinery component): part of, IEA; IBA

GO term: SAM complex
A large complex of the mitochondrial outer membrane that mediates sorting of some imported proteins to the outer membrane and their assembly in the membrane; functions after import of incoming proteins by the mitochondrial outer membrane translocase complex.
Identifier: GO:0001401
Synonyms: mitochondrial sorting and assembly machinery complex; TOB complex
Parent terms: is a mitochondrial outer membrane translocase complex
